# PI3 kinase pathway

Organism: Rattus norvegicus
Source: PANTHER Pathway, Enrichment Map gene sets
Note: members projected from human orthologs

Genes (35):
Gngt1, Gngt2, Pik3r1, Sos1, Nras, Gnaq, Gnb3, Casp9, Gna11, Foxo1, Gnb4, Gnai3, Insr, Akt3, Irs1, Gnb1, Gnai1, Pik3r3, Nos3, Foxo3, Gnb5, Gnb2, Akt1, Pik3cb, Pik3r2,
Gna14, Gnat2, Akt2, Pdpk1, Gsk3b, Foxo4, Ywhaz, Pik3r5, Ptger1, Gnai2

Identifier: P00048
